# Specific reading disorder

Organism: Homo sapiens
Source: DisGeNET, all sources
Class: Mental or Behavioral Dysfunction

Score below 0.1, mostly text-mined (6):
DCDC2 ARSD ESR2 ROBO1 KIAA0319 DYX8

UMLS: C0037789
